TIM23 mitochondrial import inner membrane translocase complex
Homo sapiens, miEAA, miRPathDB GO Cellular component mature

microRNAs (1):
hsa-miR-484
